# abnormal rostral neuropore morphology

Organism: Mus musculus (genes given as human orthologs)
Source: Harmonizome dataset MPO Gene-Phenotype Associations
Set type: phenotype
Association: gene-phenotype associations from phenotyping studies of knockout mice
Measurement: association by various assays depending on phenotype

any structural anomaly of the temporary opening at the extreme rostral (cephalic) end of the early embryonic prosencephalon (forebrain); the anterior neuropore appears before the process of neural tube closure is complete (Mammalian Phenotype Ontology, MP_0012543)

Genes (61):
ADNP, AMT, ARHGAP35, AXIN1, BMP2, CALR, CCDC160, CELSR1, CREBBP, CSK, CSNK2A1, DNMT3B, EFNA5, ELP1, FDFT1, FLRT3, FOLR1, FZD3, GATAD2A, GCM2, GLI3, GRHL2, HES1, HUS1, IFT57,
JARID2, KAT2A, KDM2B, LAMA5, LMO4, LUZP1, MGAT1, MKS1, MTTP, NOG, NR6A1, OVOL2, PATZ1, PAX2, PAX3, PDGFRA, PIP5K1C, PLXNB2, POR, PTCH1, RERE, RGMA, RPL38, RTEL1, SMAD5,
SP8, TFAP2A, TMEM67, TRIM71, TSC2, TULP3, TXN2, UNC5B, VCL, YBX1, ZIC2

Link: http://www.informatics.jax.org/searches/Phat.cgi?id=MP:0012543
